Compounds and their targets, Probes & Drugs
Organism: Homo sapiens

PD129439: KDM1A (cellular pActivity 5.72)
FY-21: KDM1A (cellular pActivity 6.47)
Anticonvulsant agent 10 HCl: KDM1A (cellular pActivity 7.34); RCOR1 (cellular pActivity 7.34)
LSD1-IN-27: KDM1A (cellular pActivity 7.89)
PD138894: KDM1A (covalent)
PD138896: KDM1A (covalent)
PD167972: KDM1A (covalent)
PD167973: KDM1A (covalent)
PD167974: KDM1A (covalent)
PD167975: KDM1A (covalent)
PD167977: KDM1A (covalent)
PD167978: KDM1A (covalent)
PD167979: KDM1A (covalent)
PD167982: KDM1A (covalent)
PD167983: KDM1A (covalent)
PD167984: KDM1A (covalent)
PD167985: KDM1A (covalent)
PD167986: KDM1A (covalent)
PD167987: KDM1A (covalent)
PD167988: KDM1A (covalent)
PD167989: KDM1A (covalent)
PD167990: KDM1A (covalent)
PD167991: KDM1A (covalent)
PD167992: KDM1A (covalent)
PD167993: KDM1A (covalent)
PD167995: KDM1A (covalent)
PD167996: KDM1A (covalent)
PD167997: KDM1A (covalent)
PD167998: KDM1A (covalent)
PD167999: KDM1A (covalent)
PD168000: KDM1A (covalent)
PD168001: KDM1A (covalent)
PD168002: KDM1A (covalent)
PD168003: KDM1A (covalent)
PD168004: KDM1A (covalent)
PD168005: KDM1A (covalent)
PD167966: KDM1A (covalent; biochemical pActivity 4.69)
PD167969: KDM1A (covalent; biochemical pActivity 5.02)
PD138890: KDM1A (covalent; biochemical pActivity 5.04)
PD167967: KDM1A (covalent; biochemical pActivity 5.05)
